Organism: Homo sapiens
Source: ChEA3 tissue library, fibroblast
Content: genes co-expressed with the factor in samples of this tissue

Co-expressed genes (300):
KCNQ2, AP1M2, RCOR2, PRSS8, GRIK5, CBX2, ANO9, GLDC, PHC1, TMEM125, CBLC, ZIC2, PDZD4, F11R, CDH1, CLDN6, CAMKV, IGLON5, SALL2, LARGE2, ALPL, DENND1C, VRTN, TUNAR, SPINT1,
MYCN, ZSCAN10, EPHA1, SYT6, FGFR2, WNK2, RNF44, CGN, N4BP3, NMRK2, PRKCG, PRSS45P, IQGAP2, CNMD, MAP7, SPTBN2, LIN28A, UGT3A2, GPC4, TENT5B, PRR36, CD24, EPCAM, AIF1L, LSR,
COL26A1, CCDC88C, LY6L, COL9A3, KDF1, ZFP42, MAL2, VANGL2, PRSS50, ZIC3, PNMA3, RIMS4, CRABP1, CXADR, KCNK5, CARMIL2, TUBB2B, LRRN1, CACNA1B, SINHCAF, TJP3, CHST4, ACTN3, CRIPTO, LHFPL4,
SLC7A3, C13orf42, SALL4, ARHGAP4, COBL, CRIP3, ADRA2B, GALNT17, FBN3, CYP2S1, PCDH1, CDH3, CACNG5, SEPHS1, GPRIN2, KIRREL2, CELSR3, SORL1, CLDN7, SLC16A1, NBEAL2, GABRB3, APELA, JARID2, SCG3,
MFSD6L, EPHX3, PTPRZ1, CGNL1, SCGB3A2, LRRK1, ARHGAP45, CDK18, TC2N, CACNA2D2, JPH3, GH2, TNFRSF8, BNIP3P9, FGFR4, ESRP1, KDR, IGDCC3, PALM3, TERF1, PLEKHG4B, GPC2, SBK1, NKAIN1, SNRPN,
CDC42BPG, PODXL, LPCAT1, RCC2, STK26, UNC13A, PIM2, JPH1, ERBB2, BEND4, TSTD1, PRDM14, PRKCQ, KIF21B, LLGL2, NLGN4X, DSG2, MUC3A, NECTIN1, CNTNAP2, HTR2C, CALB1, SEMA4D, TMEFF1, VASH2,
ST14, LIN28B, SYT3, PTPN6, EIF4E1B, TAFA4, CECR2, GRB7, ADD2, ARHGEF16, KIF26A, IGF2BP1, IGSF9B, CARD11, TMEM151B, HCN4, RHPN1, PALD1, SMPDL3B, AASS, RAB11FIP4, IGSF9, UGP2, TRIM71, VWDE,
LCK, IGF2BP3, SEMA6A, POLR3G, WSCD1, IGSF21, PHF21B, RP5-875O13.7, PROM1, HOOK1, GAL3ST3, FGFBP3, OTX2, HSD11B2, AFDN, CACNG7, USP44, CRYBG2, MEX3A, TRIM24, ARID3B, MBTD1, CAMSAP3, B4GALNT3, LRRC61,
L1TD1, CTSV, PSIP1, GLT1D1, SALL3, LRATD2, FOXD3, GRID2, PLA2G3, PROKR1, TDRP, GCNT2, NUP210, UNC5A, RIMS3, ANKRD24, FRAT2, KLHDC7A, ECEL1P1, SOX13, NMU, GPR27, NALF2, IL17RD, RP11-544M22.13,
KNDC1, GDPD2, KLHL23, HPN, ENTREP1, CUX2, LINGO1, RBM47, PROKR2, TMEM278, TCF15, MMP25, ZNF204P, NASP, PLPPR3, P2RY1, RP11-554D14.2, CBS, RPS6KA1, EPHA8, NLN, DNMT3B, MSX2P1, AKAP1, GPC3,
CRMP1, FXYD6, ST6GAL1, PPP1R1A, ABHD12B, NIPSNAP1, OLFM1, CACNA1H, KRTCAP3, DSC2, FAM169A, SLC29A1, TMEM114, FRAS1, ZDHHC22, TTC9, SOX2, RP5-862P8.2, RP11-554D14.4, DUSP16, LARP7, ESRP2, SYT4, KDM1A, SLC25A29,
HHLA1, CBLN1, NELL2, PDE7A, RPL39L, SLC16A9, RP11-547M24.1, ARVCF, SLC7A8, SEMA5B, SLC2A3, EPB41L4B, CHGA, B4GALNT4, CCNB1IP1, ADCY5, RAC3, TCF3, BCL9, NUDT10, FNBP1L, PDE9A, LAPTM4B, JPH4, NKX1-2

Transcription factor: YBX2 (Y-box binding protein 2)
